Organism: Homo sapiens
Source: miEAA, miRTarBase mature

microRNAs (32):
hsa-miR-1972, hsa-miR-130a-3p, hsa-miR-7157-5p, hsa-miR-186-5p, hsa-miR-3666, hsa-miR-130b-3p, hsa-miR-19b-3p, hsa-miR-384, hsa-miR-5197-3p, hsa-miR-148a-3p, hsa-miR-148b-3p, hsa-miR-3133, hsa-miR-95-5p, hsa-miR-7977, hsa-miR-4295, hsa-miR-5571-3p, hsa-miR-335-5p, hsa-miR-6080, hsa-miR-365a-3p, hsa-miR-4638-3p, hsa-miR-7975, hsa-miR-4650-5p, hsa-miR-301a-3p, hsa-miR-301b-3p, hsa-miR-4671-3p,
hsa-let-7b-5p, hsa-miR-26a-5p, hsa-miR-454-3p, hsa-miR-197-3p, hsa-miR-4310, hsa-miR-338-3p, hsa-miR-1207-3p

microRNA set: ACVR1
